Organism: Mus musculus
Source: Alliance of Genome Resources disease annotations
Further genes annotated only to more specific terms: 590
Evidence codes: IEA electronic annotation; TAS traceable author statement

Associated genes (40):
- Adipoq (adiponectin, C1Q and collagen domain containing): marker via orthology, IEA based on ADIPOQ (Hsa)
- Bace1 (beta-site APP cleaving enzyme 1): implicated via orthology, IEA based on Bace1 (Rno)
- Bax (BCL2-associated X protein): marker via orthology, IEA based on Bax (Rno)
- Bche (butyrylcholinesterase): marker via orthology, IEA based on BCHE (Hsa)
- Bcl2 (B cell leukemia/lymphoma 2): marker via orthology, IEA based on Bcl2 (Rno)
- Bdnf (brain derived neurotrophic factor): implicated via orthology, IEA based on BDNF (Hsa)
- Calhm2 (calcium homeostasis modulator family member 2): implicated, TAS (Calhm2<em1Zyu>) PMID:37493186
- Capzb (capping actin protein of muscle Z-line subunit beta): marker via orthology, IEA based on Capzb (Rno)
- Chmp2b (charged multivesicular body protein 2B): implicated via orthology, IEA based on CHMP2B (Hsa)
- Drd2 (dopamine receptor D2): marker via orthology, IEA based on Drd2 (Rno)
- E2f1 (E2F transcription factor 1): marker via orthology, IEA based on E2F1 (Hsa)
- Egfr (epidermal growth factor receptor): marker via orthology, IEA based on EGFR (Hsa)
- Epo (erythropoietin): implicated via orthology, IEA based on EPO (Hsa)
- Fus (fused in sarcoma): implicated via orthology, IEA based on FUS (Hsa)
- Gc (vitamin D binding protein): marker via orthology, IEA based on GC (Hsa)
- Grn (granulin): implicated via orthology, IEA based on GRN (Hsa)
- Gsr (glutathione reductase): marker via orthology, IEA based on GSR (Hsa)
- Hmgcr (3-hydroxy-3-methylglutaryl-Coenzyme A reductase): implicated via orthology, IEA based on HMGCR (Hsa)
- Hsp90aa1 (heat shock protein 90, alpha (cytosolic), class A member 1): marker via orthology, IEA based on HSP90AA1 (Hsa)
- Igf1r (insulin-like growth factor I receptor): implicated via orthology, IEA based on IGF1R (Hsa)
- Il1b (interleukin 1 beta): marker via orthology, IEA based on Il1b (Rno)
- Insr (insulin receptor): marker via orthology, IEA based on INSR (Hsa)
- Irs1 (insulin receptor substrate 1): implicated via orthology, IEA based on IRS1 (Hsa)
- Lrp8 (low density lipoprotein receptor-related protein 8, apolipoprotein e receptor): implicated via orthology, IEA based on LRP8 (Hsa)
- Lrpap1 (low density lipoprotein receptor-related protein associated protein 1): implicated via orthology, IEA based on LRPAP1 (Hsa)
- Mapt (microtubule-associated protein tau): implicated via orthology, IEA based on MAPT (Hsa)
- Nefl (neurofilament, light polypeptide): marker via orthology, IEA based on NEFL (Hsa)
- Ngfr (nerve growth factor receptor (TNFR superfamily, member 16)): marker via orthology, IEA based on Ngfr (Rno)
- Nos2 (nitric oxide synthase 2, inducible): implicated via orthology, IEA based on NOS2 (Hsa)
- Notch4 (notch 4): implicated via orthology, IEA based on NOTCH4 (Hsa)
- Npy (neuropeptide Y): marker via orthology, IEA based on NPY (Hsa)
- Nrg1 (neuregulin 1): implicated via orthology, IEA based on NRG1 (Hsa)
- Optn (optineurin): marker via orthology, IEA based on OPTN (Hsa)
- Pcsk1n (proprotein convertase subtilisin/kexin type 1 inhibitor): marker via orthology, IEA based on PCSK1N (Hsa)
- Pdgfb (platelet derived growth factor subunit B): marker via orthology, IEA based on PDGFB (Hsa)
- Pla2g7 (phospholipase A2, group VII (platelet-activating factor acetylhydrolase, plasma)): marker via orthology, IEA based on PLA2G7 (Hsa)
- Pon1 (paraoxonase 1): implicated via orthology, IEA based on PON1 (Hsa)
- Tardbp (TAR DNA binding protein): marker via orthology, IEA based on TARDBP (Hsa)
- Vcp (valosin containing protein): implicated via orthology, IEA based on VCP (Hsa)
- Vldlr (very low density lipoprotein receptor): implicated via orthology, IEA based on VLDLR (Hsa)

Disease: dementia
A cognitive disorder resulting from a loss of brain function affecting memory, thinking, language, judgement and behavior.
Identifier: DOID:1307
Synonyms: Amentia; amentias; dementias; familial dementia; familial dementias; senile paranoid dementia
Parent terms: is a cognitive disorder; is a Diseases of the Aged
Child terms with annotated genes: deafness-dystonia-optic neuronopathy syndrome (4); MAST syndrome (1); ITM2B-related cerebral amyloid angiopathy 2 (1); hereditary sensory neuropathy type 1E (1); Huntington's disease-like 2 (1); amyotrophic lateral sclerosis-parkinsonism/dementia complex 1 (1); Kohlschutter-Tonz syndrome (18); Alzheimer's disease (447); Creutzfeldt-Jakob disease (24); Lewy body dementia (23); Huntington's disease (134); Gerstmann-Straussler-Scheinker syndrome (1); vascular dementia (38); Frontotemporal Lobar Degeneration (62)
